Organism: Homo sapiens
Source: Harmonizome dataset GO Molecular Function Annotations 2025
Set type: molecular function
Association: gene-molecular function associations from curated gene annotations
Measurement: association by literature curation

Genes (31):
ADH7, ALDH1A1, ALDH1B1, ALDH2, BDH2, CRYM, CRYZL1, CTBP1, DHCR7, DHFR, DHFR2, DPYD, DUOX1, GLYAT, HPGD, HSD11B1, HSD17B1, NANOS1, NANOS2, NANOS3, NDOR1, NNT, NOX1, NOX5, NUDT6,
PCDHB16, PHGDH, SORD, TACR1, TM7SF2, UBL4A

Set: adenyl nucleotide binding
Interacting selectively and non-covalently with adenyl nucleotides, any compound consisting of adenosine esterified with (ortho)phosphate. (Gene Ontology, GO_0030554)
Link: http://amigo.geneontology.org/amigo/term/GO:0030554
